PMC3093412__F1
Homo sapiens, Harmonizome dataset PFOCR Pathway Figure Associations 2023

Viperin Links Lipid Bodies To Immune Defense (Pathway Figure Optical Character Recognition, )

Study: PMC3093412
Link: https://pfocr.wikipathways.org/figures/PMC3093412__F1.html
Set type: pathway

Genes (7):
IRAK1, IRAK4, IRF7, MYD88, TLR7, TLR9, TRAF6
